neurodevelopmental disorder with behavioral, ear, and skeletal abnormalities
Homo sapiens, Alliance of Genome Resources disease annotations

An autosomal dominant intellectual developmental disorder characterized by behavioral phenotypes and a variable set of malformations, including brain anomalies, clubfeet, skeletal abnormalities, and facial dysmorphism that has material basis in heterozygous mutation in the FEM1B gene on chromosome 15q23.

Identifier: DOID:0070809
Synonyms: NEDBES
Parent terms: is a autosomal dominant intellectual developmental disorder; is a Musculoskeletal Abnormalities
Evidence codes: IAGP association of genotype and phenotype

Associated genes (1):
- FEM1B (fem-1 homolog B): implicated, IAGP
